Gene set: MP_ABNORMAL_ANTERIOR_FONTANELLE_MORPHOLOGY
Species: Mus musculus
Database: MSigDB 2026.2.Mm, Mammalian Phenotype Ontology
Description: any structural anomaly of the diamond-shaped membranous interval between the two frontal and two parietal bones of the developing fetal skull; it is the largest fontanelle, located at the bregma, at the junction of the coronal, sagittal and metopic (frontal) sutures of the cranium
Exact source: MP:0030363

Members (8):
- Crebbp (CREB binding protein)
- Dlx5 (distal-less homeobox 5)
- Dnmt3b (DNA methyltransferase 3B)
- Ibsp (integrin binding sialoprotein)
- Itgb1bp1 (integrin beta 1 binding protein 1)
- Msx1 (msh homeobox 1)
- Runx2 (runt related transcription factor 2)
- Sh3pxd2b (SH3 and PX domains 2B)
